Organism: Homo sapiens
Source: DisGeNET, all sources
Class: Neoplastic Process

Score 0.3 or more (20):
KRAS, SMAD4, TP53, CDKN2A, STK11, BRCA1, BRCA2, APC, BRAF, SOD2, AKT2, ALOX5, MAP2K4, INPP4B, ALOX12B, EP300, MYC, RBBP8, RNF43, TCHP

Score 0.1 to 0.3 (161):
HNRNPA2B1 RAF1 ABO CHD3 NR5A2 HNF1A CLPTM1L ACVR1B DAB2 HNF4G IQSEC1 NOC2L TNS4 DAPK1 PNMT HNF1B TP63 SMC2 ERO1B SBF2 IL17F LINC-PINT ACTB PARP1 AKT1
ALB ANXA2 XIAP ATM BACH1 CCND1 BCL2 BICD1 C9 LDLRAD4 CASP3 CCK CCKBR CD44 CDK4 CEACAM5 CTNNB1 DPP6 EGF EGFR EPHB2 ERBB2 ERBB3 EZH2 F3
FOXM1 MTOR GAST GABPA GLI1 GPC1 HGF HIF1A HP HRAS HSPB1 HSPB2 HSP90AA1 IFNG IGF1 IGF1R IL1B IL6 CXCL8 PDX1 ITGB1 CD82 KDR LGALS1 MCL1
MDM2 MET MMP2 MMP9 MT-CO2 MUC1 MUC4 MUC5AC NFE2L2 NGF NOTCH1 PIK3CA PIK3CB PIK3CD PIK3CG PLK1 PPARG PRB1 MAPK1 MAPK3 MAPK8 MAP2K7 PRSS1 PTEN PTGS2
S100A4 SCT CXCL12 SPARC SPINK1 SST STAT3 ZEB1 TERT TGFB1 TLR4 TNF TYMS VEGFA VIM WNT2B XRCC1 LEPQTL1 CXCR4 PDHX MIA TNFSF10 PROM1 HSPB3 DCLK1
ABCG2 BCAR1 HDAC9 MSLN NDRG1 YAP1 ASTN2 SIRT1 SMUG1 TAFA5 CD274 FBXW7 LIN7C SLC39A4 TEX11 ZNF608 MICAL3 TNS3 PALB2 SUGCT ZNRF3 IGSF21 MUC16 LINC01620 LINC00511
MIR21 MIR221 MIR301A PIM3 LINC01829 PRB2 CASC11 EPCAM-DT LINC00824 MTCO2P12 H3P10

Score below 0.1, mostly text-mined (2507):
AGER, CAV1, CFTR, DNMT1, FN1, LGALS3, MMP7, MTHFR, PKM, RAC1, AURKA, TWIST1, PSCA, IL24, CD24, BNIP3, RUNX3, CDKN2B, CEACAM3, CEACAM7, CRP, MAPK14, CCN2, DCK, EPHA2,
EPAS1, ERCC2, IFI27, IL10, LDHA, MLH1, ABCB1, PRKAA1, PSG2, PSMD9, SOX2, SP1, TGFA, TIMP1, TFPI2, HMGA2, ADIPOQ, GDF15, ZNRD2, AGR2, DCTN6, SETD2, TMED7, VTCN1, TICAM2,
MALAT1, MIR155, MIR210, HOTAIR, TMED7-TICAM2, H3P23, BMI1, BSG, CD47, CDKN1B, CHEK1, ATN1, DUSP6, ELAVL2, SLC29A1, ETS1, FLT1, GLP1R, GSK3B, HMGA1, CCN1, IL1A, MBD1, MDK, MUC2,
NFATC2, PRKN, PLAU, PVT1, RRM1, SRC, SSTR2, THBS1, KLF10, WEE1, WNT5A, TNFRSF6B, NR1I2, SOCS3, PAK4, POSTN, RALBP1, PALLD, PALD1, TLR7, MIR137, MIR142, MIR200B, MIR200C, MIR29A,
HOTTIP, ALDH1A1, APEX1, CASP8, CDK2, CDKN1A, CRK, CSF2, CTNND1, DCC, DPYD, FANCG, FGF2, FGFR1, GSTT1, HSPA5, IFNA1, IFNA13, IGF2, CXCR2, LUM, EPCAM, MRC1, MST1, MST1R,
POU5F1, PRKAA2, PRKAB1, RET, SLC2A1, SOAT1, TGFBR2, AIMP2, RIPK1, GRAP2, AHSA1, NES, HPSE, RNF19A, POLDIP2, DKK3, MUL1, CD276, COL18A1, CBLL2, PTF1A, MIR141, MIR145, MIR203A, MIR23A,
MIR34A, MIR96, POU5F1P3, POU5F1P4, UCA1, MICA, ADM, ADRB2, ANXA1, AXL, RUNX2, CDC42, CDH1, CDK6, COL11A2, CTLA4, NQO1, DPP4, DSPP, ERCC1, F2RL1, FANCC, FHIT, FOXO3, GDNF,
GGT1, HDAC1, HDAC2, HMGB1, HMOX1, NR4A1, IAPP, LIF, SMAD2, MMP1, MMP14, MSH2, MSX2, NTRK1, OGG1, PCNA, PIM1, PRKD1, MAP2K1, PTCH1, SKP2, SOX9, SPP1, STAT1, TAFAZZIN,
TGFBI, TGM2, UQCRFS1, XIST, XPO1, SEMA5A, IL32, KLF4, BAG3, KIF20A, SUB1, MMRN1, TBC1D9, SIRT3, TMEM97, RMC1, IL22, AFAP1-AS1, DNER, ZG16B, LINC01194, MIR10B, MIR148A, MIR195, MIR205,
MIR212, MIR214, MIR223, MIR25, MIR27A, NAT1, NAT2, ACTN4, ADH1C, ALDH2, ALPI, ALPP, CALR, CDKN3, CDX2, CETN1, CCR6, CLDN7, CUX1, TIMM8A, MARK2, F2R, FGFR2, FOXO1, FOS,
GATA6, GCG, GEM, GLS, HK2, HLA-A, FOXA2, HSF1, TNC, ICAM1, IGFBP3, IL2, IL4, IL4R, IL13, JAK2, JUN, L1CAM, STMN1, LEP, LGALS4, LGALS9, TM4SF1, NF2, NFATC1,
NFKB1, NPTX2, NTSR1, SERPINE1, PAK1, REG3A, CDK14, PLEC, PTPA, PRKCA, RAD51, MOK, ROCK1, RREB1, RRM2, CCL5, SDC1, SELE, SHH, SLC5A5, SLC22A3, SMARCA1, SNAI1, FSCN1, SSTR5,
TRA, TEAD1, TIMP2, TOP2A, TP73, VDR, VEGFC, MLRL, NCOA3, BHLHE40, ADAM9, TNFRSF10B, MTA1, LPAR2, LONP1, KEAP1, ZEB2, ABCC5, TSPAN1, EBI3, CIB1, MRPL28, PDPN, CXCR6, LILRB1,
COPS5, IKZF3, BRD4, WWTR1, NUPR1, CACYBP, IL17B, NXT1, NOX4, NT5C3A, UGT1A7, ESRP1, TUG1, PARPBP, PACC1, MUC13, ACKR3, NDRG2, GAS5, TRPM8, FTO, SLC52A2, EHMT1, VMP1, REG4,
MAGT1, TP53INP1, PWAR1, MIR107, MIR132, MIR143, MIR216A, MIR217, MIR222, MIR23B, MIR29C, MIR30A, MIR17HG, MIR335, MIR429, MIR494, MIR506, GGTLC5P, GGTLC3, GGT2P, GGTLC4P, LINC00673, COMMD3-BMI1, H3P9, ADH1A,
ADH1B, ADRA1A, ADRA2B, AGT, AGTR1, ALCAM, ANGPT1, ANGPT2, APLP2, FAS, AREG, ARF6, BMAL1, ASPH, ASS1, BRS3, KLF5, CA9, CASP9, CASR, CAT, CD40, CDA, CDK1, CDK7,
CEL, CHI3L1, CLIC1, CCR7, COL11A1, CLDN4, ATF2, CRYZ, CYP17A1, DCN, DECR1, E2F1, ECT2, EDNRA, EEF1B2P2, EIF4E, ENO1, EPHX2, FASN, FBP1, FGF7, FKBP5, FLT3, FOSB, GATA4,
GJA1, GJB2, GOT1, GPR42, GRP, GSTM1, GSTP1, MR1, PRMT1, HSPA2, HSPA4, HTC2, IGFBP1, RBPJ, CXCL10, ITGA2, ITGAM, ITGB2, JUNB, JUND, KISS1, LCN2, LOXL2, SMAD3, MAP3K1,
MEN1, MGMT, MME, MYB, NBL1, NEK2, NOTCH3, PNP, NTS, PEBP1, PDGFRB, PDK1, SERPINF1, PGK1, PHB1, SERPINA1, PLG, MAP2K2, PRNP, KLK7, PTK2, RAP1GAP, RASA1, RB1, REG1A,
RPL10, S100A8, S100A9, SATB1, CCL21, SET, SFRP1, SFTPD, SHC1, SLC16A1, SMARCA4, SOX4, SREBF1, SRY, SSTR4, MAP3K7, TFF1, TGFB2, TSPAN8, TXN, VCL, VHL, EZR, WT1, YY1,
ZNF35, BSND, TAM, SOCS1, ABCC3, TNFRSF10C, TNFRSF10A, CES2, IQGAP1, NRP1, HDAC3, ARTN, GPRC5A, CLDN1, RGN, ADAMTS1, CLOCK, ISG15, PCLAF, DNM1L, AKR1A1, RBM14, IGF2BP3, HHLA2, CHEK2,
DKK1, TPX2, KDM1A, USP22, ARL2BP, KANK2, PDCD4, HPGDS, BHLHE22, MCAT, SLCO1B3, RGCC, FOXP3, SDF4, CHST15, IL23A, TRPM7, RCBTB1, PBK, SLC12A9, CEMIP, IL21, VSIR, CDCP1, VASH2,
HAVCR2, IL33, EGLN3, TSACC, UPRT, NEAT1, DUSP28, GOLGA6A, MIRLET7B, MIR106B, MIR146A, MIR150, MIR17, MIR191, MIR200A, MIR29B1, MIR29B2, MIR31, MIR330, MIR345, MIR373, MIR375, MIR663A, HULC, MIR216B,
MIR1247, MIR1271, MIR1291, RBM14-RBM4, TMX2-CTNND1, ADAM8, GRK2, AFP, AHR, ALDH1B1, ALDOA, AKR1B1, ANG, BIRC5, APOA1, APOA2, AQP3, AR, ARHGAP4, ATR, AVP, BAG1, BCL6, CEACAM1, BNC1,
BTK, DDR1, CCKAR, CCND2, CD14, CD80, CD86, CD34, CD36, CD40LG, CD68, CDC20, CDC25B, CDH3, CDH17, CDK5, CDK8, CDK9, CES1, CFL1, CLU, CMA1, CCR5, LTB4R, CMM,
COL1A2, COL4A2, CRMP1, CRY2, CTSB, CYP1A1, CYP1A2, CYP1B1, CYP2B6, CYP24A1, DCX, GADD45A, SARDH, DNM2, DNMT3A, DNMT3B, DPYSL3, DUSP1, E2F3, TYMP, LPAR1, EEF1A2, EIF4A1, EIF4EBP1, EIF5A,
CELA1, ENG, EPHB4, EPS8, ERBB4, FBL, ESR1, ESRRB, FAP, FAT1, FBN2, EFEMP1, FCGR3A, FCGR3B, FCN2, FDPS, FGF10, FGF13, FGFR4, FOXC1, GAPDH, GCHFR, GFRA2, GLI3, GLO1,
CXCR3, GRM1, CXCL1, GSK3A, GSN, MSH6, HFE, NRG1, HIC1, HLA-C, FOXA1, HNRNPK, HOXB7, HOXD13, HSPD1, HSPG2, IFIT3, IGF2R, IKBKB, IL2RA, IL6ST, IL9, IL12A, IL13RA2, IL15,
TNFRSF9, IL17A, IL18, ILK, IDO1, IRF2, ITGA3, ITGAV, ITK, KCNH2, KCNN4, KCNQ1, RPSA, LASP1, LDHB, FADS1, LRP2, LTA, SMAD7, MAGEA3, MAP1A, MCAM, MCC, MAP3K5, MIF,
MITF, MAP3K10, MMP11, MNAT1, MSN, MTRR, MUC6, MUTYH, CEACAM6, NBN, NUCLEOLIN, NEDD4, NEDD9, NME1, NNMT, NOS2, NPY, NOTCH2, NRAS, NTF3, NTRK2, ROR2, OLR1, P2RX5, P2RX7,
PAEP, PRDX1, PARN, PAWR, PDCD1, PDPK1, PENK, PER1, PFN1, SLC25A3, PLAT, PLAUR, PMS1, PRRX1, PODXL, PPIA, PRKAR1A, PRKCB, PRSS2, PTBP1, PTHLH, PTK6, TWF1, PTPN1, PTPN11,
PTPN14, PTPRC, RAB5A, RECQL, RFXAP, ROBO1, ROS1, RPS6KA2, RPS6KB1, RPS27A, S100A1, S100A2, S100A6, S100A11, S100B, SCTR, CCL2, CCL18, CCL20, SEL1L, SFRP4, SIM2, SIX1, SMARCA2, SRF,
SSAV1, SSTR1, STAT5B, STK4, TAC1, TACR1, TAT, TBX3, TCF7L2, TFAP2A, TFF2, TFF3, TFRC, TGFBR1, THY1, TIAM1, TK1, TLR1, TM7SF2, TP53BP1, TPD52, TPM3, TPT1, NR2C2, TRAF2,
TRAF6, TTK, TYRO3, UBC, UGT8, UTRN, KDM6A, UVRAG, VAV1, LAT2, WNT10B, XPC, XRCC3, XRCC4, ZFP36, PAX8, MANF, FOSL1, USP5, USP9X, CUL4B, DENR, TNFSF13, TNFRSF10D, IL18R1,
CFLAR, CCN5, KSR1, CDK5R1, PER3, PER2, SQSTM1, HAP1, AIP, SLC16A4, SLC16A3, DYRK1B, TMSB10, BUB3, MTA2, SLIT2, KL, NUAK1, MFN2, SCO2, BCL2L11, PTPRU, NAMPT, WASF2, RBM5,
PRMT3, PSME3, ABCC4, B3GALT5, TUBB3, PRMT5, SEMA4D, ATG7, ANP32B, TXNIP, CELF2, AP4B1, GIPC1, WDR5, FSTL1, MAP4K1, RASSF1, SLC6A14, KLF8, CTRC, CILK1, ZHX2, SMG1, PEG10, SULF1,
SLC7A8, ANGPTL2, CBX7, SRRM2, PADI4, DAPK2, SNHG1, TFIP11, PRPF31, PHGDH, MYOF, BBC3, SRPX2, RBMS3, SGSM3, MCTS1, TBK1, UHRF1, EEF2K, SLC39A3, ERO1A, DELEC1, ASAP1, DESI2, RMDN1,
ING4, GOLM1, PLAC8, GDE1, ZFR, WWOX, IL17D, TLR9, ANLN, KRT20, DLL4, PAF1, SLC52A1, HEATR1, RMDN3, MEG3, SYBU, NLRP2, DMAP1, MYDGF, METTL3, DIABLO, PNO1, CHPT1, AKR1B10,
SMURF1, GFOD3P, DANCR, CIP2A, PRDM14, ROBO3, HHIP, BHLHE41, TCTN1, MCPH1, LIN28A, PEAK1, DHDDS, GRHL2, ULBP2, ITIH5, ARHGAP24, NUF2, ITCH, MAK16, KISS1R, MTDH, NAF1, PRRT2, CDCA5,
AZIN2, OSBPL5, LRG1, JDP2, BHLHE23, RBM45, TRIM69, LDLRAD3, TICAM1, PDIK1L, RMDN2, IDO2, BICDL3P, IL27, CASC2, SNHG15, DLX6-AS1, GADL1, STING1, SOX2-OT, LIAT1, MIR10A, MIR122, MIR126, MIR130B,
MIR139, MIR144, MIR15A, MIR15B, MIR181C, MIR183, MIR185, MIR192, MIR196A1, MIR20A, MIR204, MIR296, MIR99B, MIR135B, MIR148B, MIR374A, MIR196B, CISD2, MIR424, MIR448, MIR451A, MIR193B, MIR497, MIR509-1, MIR483,
MIR486-1, MIR455, ANXA8, MIR601, MIR629, MUC5B, ANXA8L1, POTEF, CCR2, CDKN2B-AS1, MIR744, MIR940, MIR885, C20orf181, TMEM238L, MIR1231, MIR1181, MIR1290, LINC01672, SNHG16, MICOS10-NBL1, PCAT1, LINC-ROR, SNHG14, UPK3B,
SERPINA3, ABCA4, ACADS, ACO1, ACP3, ACTA2, ACVR1, ACVRL1, ADAM10, ADH4, ADH6, PARP4, ADRB3, AP2A1, CRISP1, JAG1, AGTR2, ALDH1A3, ALK, ALOX15, ALPG, ANPEP, ANXA5, ANXA6, ANXA11,
APAF1, BIRC2, BIRC3, APOC1, APOE, APRT, KLK3, FASLG, ARG1, ARG2, RHOB, RHOC, ARHGDIB, ARR3, ART1, ASAH1, ASNS, ATF3, RERE, AZGP1, BAD, BAK1, BAX, BCHE, BCKDHB,
BCR, BDNF, CFB, BGLAP, BGN, PRDM1, CXCR5, BMP2, BMP3, BMP4, BMP8B, BNIP3L, BOK, DST, BPHL, BTC, KLF9, BTF3, BUB1, BUB1B, TSPO, C1QBP, SERPING1, C3, CA2,
CAD, CALCR, CAPN1, CAST, CASP1, CASP2, CASP7, CAV2, RUNX1, CBL, SERPINH1, CBR1, CCNA2, CCNB1, CCND3, CCNG1, CD28, ENTPD1, ENTPD2, CD59, CD74, CDC25A, CDC25C, CDH5, CDH11,
CDH13, CDKN2D, CDO1, CDX1, CEBPB, CHGA, CHKA, CHRM3, CHRNA7, CLCA1, CLTC, ABCC2, CNC2, COL1A1, COL5A2, COL6A1, COL6A2, COL6A3, COL17A1, COMP, COMT, SLC31A1, COX8A, CPE, CPN1,
CREBBP, CREM, CRKL, CRY1, CS, CSF1, CSF1R, CSF3, CSN2, CSNK2A2, VCAN, CST1, CTPS1, CTRL, CTSD, CTSE, CTSH, CX3CR1, CXADR, CYP2A6, CYP2A13, CYP2B7P, CYP2C19, CYP3A4, CYP51A1,
DACH1, DAG1, DGKA, DAP, DAPK3, DCTD, ACE, DDB2, DDT, DEFB4A, DES, DHCR24, DLD, DMD, DNA2, DNAH5, DNASE1, DPEP1, DRD2, HBEGF, DVL2, DYRK1A, E2F2, S1PR1, EDNRB,
EEF1A1, EEF1G, EFNA2, EFNB2, EGR1, EGR3, EIF4A2, ELAVL1, ELK3, EMD, EPHA1, EPHA4, EPHB1, EPHB3, EREG, ERCC4, ERCC5, ERG, ETV4, ETV5, EWSR1, EYA2, F2, F9, F10,
FANCD2, PTK2B, FBLN2, GPC4, FER, GPC5, FH, FHL2, VEGFD, FKBP4, FOXD1, FOXL1, FLI1, FLNA, FLNB, FOLH1, FOLR1, FPR2, FRZB, FUS, FUT3, FUT4, GABBR1, GABRA3, GABRP,
GAD1, GAD2, GALNT3, GAS6, GATA1, GATA2, GATA3, GC, GCK, GCKR, GCNT1, GCY, GDF2, GDF10, GFPT1, GFRA1, GHR, GJB1, GPC3, GLUD1, GLUL, GNA15, GOT2, GP2, GPI,
GPT, GPX1, GPX2, GPX4, GRB2, GRB7, GRB10, GRIA3, GSTM3, GUSB, H1-4, H1-5, H2AX, HCRT, HCRTR1, HDGF, HGFAC, HLA-B, HLA-DOA, HLA-DRB1, HMGB2, HMGCR, HMMR, HNF4A, ONECUT1,
HNRNPU, HOXA1, HOXB2, HOXB6, HOXB8, HOXB9, HPD, HPGD, AGFG1, HES1, HSPA9, HSP90AB1, HSPE1, HTR1B, HTR1D, HYAL1, IARS1, ICAM2, IRF8, ID2, IDH1, IFN1@, IFNA2, IFNA17, IFNAR1,
IFNB1, IGFBP2, IGFBP7, IGSF1, CXCR1, IL11, ILF2, INPP4A, INSR, ITGA6, IRF1, IRF6, IRS1, ISG20, ITGA1, ITGA5, ITGB4, EIF6, ITGB6, JAG2, JAK1, KCNJ11, KCNK2, KRT8, KRT17,
KRT18, KRT19, LAG3, LAMB3, LAMP1, LAMC2, LBR, LEPR, LFNG, LGALS3BP, LIFR, LIG3, LIG4, LIMK1, LIMK2, LIMS1, LIPE, LLGL1, LMNB1, LMO2, LOX, LPA, LRP1, LRP6, LTA4H,
LTB, LTBP2, TACSTD2, SMAD1, SMAD6, MAP2, MAT1A, MATK, MDH1, ME2, MECP2, MEF2A, MEF2D, MAP3K3, MAP3K4, MFAP1, MICB, MKI67, MAP3K9, KMT2A, MMP3, MMP12, MMP13, MMP15, MMP16,
MPL, MPO, MPST, MRE11, ABCC1, MSMB, MT1M, MTAP, MT-ND2, MTR, TRIM37, MYD88, MYH9, NEDD8, NELL1, NEO1, NEU2, NEUROD1, NEUROG1, NFE2, NFKBIA, NFYA, NGFR, NHS, GNE,
NQO2, NOP2, NOS1, CCN3, NPC1, NPM1, NPY2R, NRTN, YBX1, NT5E, ROR1, ODC1, TNFRSF11B, OPRM1, ORM1, OSBP, OSM, OXA1L, P2RY2, P2RY6, PCSK6, PAFAH1B2, SERPINB2, PAK2, PAK3,
PAX5, PAX6, PBX3, PCBD1, PCBP1, CDK16, PCYT1A, PDE8A, PDGFA, PDGFB, PDK4, ENPP1, PDZK1, PECAM1, PEG3, PFDN5, PFKFB4, PFKM, PFKP, PGGT1B, PGR, SERPINB5, PIGR, PIN1, PKD1,
PKLR, PLA2G4A, PLEK, FXYD3, PLOD2, PLXNA1, PMAIP1, PMS2P3, PMS2, PNLIP, POLD1, POLE, POMC, PON1, PON2, PPARA, MED1, PPIB, PPID, PPP1R1A, PPP5C, PRELP, PRKACG, PRKAR2A, PKN1,
PRKCZ, PRKDC, MAPK9, PROX1, LGMN, RELN, KLK6, HTRA1, KLK10, PRTN3, PYY, PSMD10, PTAFR, PTGER4, PTH, PTGS1, PTN, QSOX1, PTPN13, PTPRA, PTPRG, PVR, RGL2, RAB27A, RAB27B,
RABIF, RAD17, RAG2, RALA, RAP1A, RAP1B, RARB, PLAAT4, RASGRF1, KDM5A, RBM3, RBP1, RBP4, RDX, RELA, REN, REST, TRIM27, RGS16, RNASE1, RNASE3, RNASEL, RNF2, BRD2, SNORA73A,
RORA, RORB, RPE65, RPL26, RPL29, RPL34, RPL39, RPS6KA1, RPS6KA3, RPS8, RPS15A, RXRA, S100A7, S100A10, SAFB, SAI1, SARS1, SCN9A, SCN10A, SCNN1G, SRL, CCL1, CCL7, CCL8, CCL14,
CXCL5, XCL1, CX3CL1, SELP, ST6GAL1, ST3GAL4, SKI, SKIL, SLC1A2, SLC5A1, SLC6A8, SLC8A1, SLC9A1, SLPI, SMARCC1, SMN1, SMN2, SMO, SNCG, SOD3, SOS1, SOX15, SOX12, SPG7, SPP2,
SPOCK1, SREBF2, SRPK2, TRIM21, SSR2, SSTR3, STAT2, STIM1, SULT1A1, SYCP1, SYT1, ADAM17, TAGLN, TBX2, TCEA1, TCEA2, TCEA3, PPP1R11, TDG, PRDX2, TEK, TERC, TF, TFCP2, TGFB1I1,
TGIF1, THAS, THBD, THBS2, TLE1, TLR2, TLR3, TMPRSS2, TMSB4X, CLDN5, TNFAIP1, TNFRSF1A, TNFRSF1B, TOP1, TPD52L2, TPO, HSP90B1, TRH, TSC1, TSC2, TTR, TUFT1, TULP3, U2AF1, UCHL3,
UGP2, UGT1A, UCK2, UMPS, NR1H2, VEGFB, VIP, BEST1, TRPV1, VTN, WARS1, WNT1, WNT2, WNT7B, XK, XPA, XRCC2, YES1, ZFX, CNBP, ZBTB16, ZNF154, BTG2, DEK, NELFE,
TFEB, TUSC3, CUBN, SLC25A16, ADAM12, MFAP5, KMT2D, YEATS4, GPR68, ANP32A, SLC7A5, GATD3, UBL4A, ARID1A, H4C9, CDC7, FZD4, FZD6, H4C1, H4C4, H4C6, H4C12, H4C11, H4C3, H4C8,
H4C2, H4C5, H4C13, H4C14, NME5, PIP5K1A, PIP5K1B, PIP4K2B, SPARCL1, TAGLN2, STK24, RAD54L, DOC2A, TTF2, KLF11, SORBS2, OGT, SEMA7A, GEMIN2, PPFIA4, PIK3R3, PARG, HAT1, APOL1, LMO4,
MADD, AKR7A2, NOP14, RUVBL1, PTCH2, NUMB, DYNLL1, IRS2, EIF3F, BECN1, TNK1, ADAM15, RAB11A, NRP2, CCN6, DLEU2, ASAP2, IER3, ARHGEF7, SPHK1, FUBP1, NAE1, BCL10, MBD2, CDK5R2,
P4HA2, F2RL3, MAP3K14, CLIC3, BRSK2, TM4SF5, CLDN8, ATP6V0D1, CCNE2, ATG12, EXO1, EBAG9, SCAF11, ARHGEF2, AURKB, PTTG1, MSC, GCNT3, AIMP1, MAPKAPK2, PIWIL1, ADGRG1, SNORD22, SOCS6, CD163,
NHERF2, NHERF1, KIF3B, CD101, RECQL5, NTN1, QKI, GSTO1, AIM2, MAP4K4, RASAL2, ATG5, ROCK2, MAGED1, LITAF, SCAMP1, BAG5, PTGES, EI24, CXCL14, CHD1L, SPAG6, APOBEC3B, PRDX6, WTAP,
TTLL4, SOCS5, MDC1, SDC3, DCAF1, USP34, SETD1A, RASSF2, MTSS1, TLK1, KIF14, DLEC1, HS3ST3B1, USP15, MVP, MED12, NR1I3, NR1H4, NUP153, AKT3, HDAC6, ABCB6, IL18BP, EDIL3, ARPC4,
ACTR2, PPIF, RAD50, LRPPRC, FRY, ARFRP1, G3BP1, TRIM28, RBM6, TRIM13, GDF11, TRIB1, CNKSR1, SF3B4, CDK2AP2, STUB1, SF3A1, RTN3, TNIP1, TLR6, WARS2, KLF2, MICU1, TUBA1B, DLC1,
RACK1, CPQ, BASP1, VAV3, GPNMB, TACC3, MERTK, CAP1, CARM1, SEMA3C, DDX17, NEBL, ARPC1A, HTATIP2, AGPAT1, OLFM4, CCT4, SLCO1B1, PDLIM5, HEXIM1, IGF2BP1, IGF2BP2, SCGB1D2, SPINT2, KHDRBS1,
CTCF, TNFSF13B, DLL3, CCT8, USP39, POLQ, NFAT5, PLK4, KDM5B, PLK2, SEPTIN9, WASF3, FRS2, PPP1R13L, ADAM28, ME3, NMU, MRPS30, PPARGC1A, MALT1, BRD8, PAPOLA, EHMT2, STIP1, CKAP4,
FERMT2, COPS6, RAB31, DSTN, RIPK3, OGFR, UBE2C, TOPBP1, TRIM31, RER1, ADAMTS8, RPP14, MAP4K5, WIF1, ANXA10, GALNT5, KLF12, SLCO2B1, ACKR5, PHB2, PDAP1, TUSC2, CBX3, ITGA11, VASH1,
NLRP1, FASTKD2, MLXIP, ARHGEF15, KLRK1, KIFAP3, SIRT2, STK38L, TNIK, PDS5B, KDM4C, KDM6B, MPRIP, BICD2, SIN3B, SATB2, NCSTN, NCAPH, DICER1, SIRT4, TPSD1, CELA3B, ICMT, PES1, ZNF281,
PSD4, LPAR3, PRG1, RIGI, FAM215A, TRIM29, TMEFF2, SH3BP4, RAB38, CADM1, EML2, PRPF40B, MOB4, USP49, LETMD1, TMEM158, MYRIP, CLIC4, NECTIN3, CHD5, SERBP1, PTPN22, FGF21, EHF, SNORA74A,
USP21, DNAI1, ANKRD1, FOXP1, DKK4, DKK2, AGO2, GLS2, HCAR1, LSM1, SPINK4, UBE2S, RABGEF1, DESI1, HTRA2, SLCO4A1, SLCO3A1, DLL1, REM1, LAMTOR2, FLVCR1, MAGEH1, NOB1, MACROD1, HIPK2,
ATAD2, C1GALT1C1, LINC00339, PYCARD, MYLIP, BRD7, STRN4, UBQLN1, VSX1, ERVW-1, IL20, IL21R, ARHGEF4, NEUROG3, TAS2R10, F11R, ASCC1, ISOC1, GMNN, APIP, ANGPTL4, IRAK4, INSIG2, A4GNT, EGFL7,
LEF1, HSPA14, CKLF, CLDN18, TLR8, SLC25A37, PRKAG2, YTHDF2, SIRT6, RAB14, NT5DC3, PIAS4, SF3B6, RAB23, CAB39, CMPK1, MAP3K20, ADA2, BCL11A, MBD3, GPR87, PCBP3, RIPK4, TREM1, TERF2IP,
PIMREG, RHOF, PARP14, UGT1A1, UGT1A3, ASPN, CC2D1A, ST7L, ALKBH5, CDKAL1, SARS2, OCIAD1, INTS11, SLC35F6, ANO1, PIWIL2, MTPAP, MSTO1, CEP55, SLC25A36, PBRM1, SLC38A7, MRGBP, ZNF654, LAPTM4B,
STYK1, TRPV6, MAML3, IL17RB, SOX6, MED29, FERMT1, CHD7, RAB20, PRPF40A, NSUN5, RADIL, HHAT, CNDP2, OGDHL, EXOC2, PRR11, KDM3A, PSENEN, NKRF, STK31, LTB4R2, CCL28, EIF5A2, RETN,
GPR137, SPHK2, KCMF1, SMARCAD1, LXN, SMYD2, OTUD7B, KIF15, CIAPIN1, PNPLA2, CD248, SLURP1, AICDA, PPM1H, ARID1B, RPTOR, MIB1, CFAP97, MRTFA, KLHL1, ANKRD36B, HAMP, CTDSP1, CXCL16, SINHCAF,
SNX6, IL22RA1, ACE2, SCPEP1, LGR6, AFAP1, SAV1, MIIP, DIO3OS, MMS19, RHBDF1, COP1, HIF3A, CLEC7A, GORASP1, TMPRSS3, SMURF2, SMYD3, S100PBP, ILRUN, DEPTOR, YTHDC2, NIBAN2, PINK1, CDK15,
MARCKSL1, WNK1, STK33, FUNDC2, GGCT, PLEKHF1, GALNT14, TMEM204, DYNC2H1, DHX40, MNMIP1, MYH14, MMRN2, SLC68A1, UBA5, NANOG, JADE1, WLS, NAA25, PPP1R2C, CEP70, SRCIN1, SLC44A4, NECTIN4, NETO2,
VANGL1, SOX7, SESN2, HASPIN, IMMP2L, TMPRSS13, MYCBPAP, USP44, RPAIN, ING5, PROK1, RAB11FIP4, MCM8, HOPX, MCHR2, NT5C1A, ZGPAT, EBPL, SPINK7, TRIM63, KDM2B, HINT2, PSRC1, KMT5C, RIOX2,
PARP10, ATAD1, RAB2B, SNHG7, SACK1A, NKD1, TSLP, PNPT1, LMLN, FATE1, LINC00473, LRP5L, MARVELD3, DMKN, FOXQ1, PPP1R14A, EGLN2, MCM3AP-AS1, NLRP3, MAL2, MIR155HG, CSMD2, FBXO32, UHRF2, NOSTRIN,
CTHRC1, CMTM5, TM4SF18, ANIB1, DCD, MRGPRX3, MRGPRX4, TWIST2, PRAP1, TMEM45B, CYP2R1, H4C16, SPPL3, MSI2, SPNS2, TMIGD2, PROKR2, REG3G, EMB, SLCO6A1, GPR151, ADAT2, CD109, CCDC26, MUC17,
GATA5, SLC32A1, BRI3BP, TMEM37, CACUL1, SYT9, FBXL14, PRIMA1, PTGR2, LINC00052, SIK1, DAB2IP, NKAIN2, FEZF1-AS1, SLC5A8, CLEC14A, EML5, SLFN5, IFNLR1, OXER1, BHLHA15, OIT3, B3GNT6, ARID2, CENPX,
MED19, VWCE, MARCHF8, ALKBH3, KDM1B, FOXK1, GPRC6A, SEMA3D, RICTOR, FAM133B, NPCA1, SGMS1, MRGPRX1, ASPM, SBF2-AS1, H19, SLC25A45, BCL9L, OR10A4, LINC01559, PRECSIT, LYPD5, TUSC7, TRIM59, CHSY3,
ANO9, RSPO2, MCIDAS, MACC1, PWAR4, DNAAF3, TMPRSS9, GSTK1, ASPG, ENTPD8, CEP85L, SERPINA13P, HRNR, LINC01121, PAIP2B, CCSER1, LINC01060, KPNA7, CLMB, MIRLET7C, MIRLET7D, MIR100, MIR106A, MIR125A, MIR127,
MIR129-2, MIR140, MIR149, MIR152, MIR18A, MIR181A2, MIR182, MIR186, MIR193A, MIR197, MIR198, MIR199A1, MIR199A2, MIR19A, MIR19B1, MIR208A, MIR211, MIR215, MIR219A1, MIR22, MIR224, MIR28, MIR302A, MIR30C1, MIR30C2,
MIR32, MIR320A, MIR34B, MIR93, MIR99A, ASTL, MIAT, VN1R17P, GPR166P, FOXB2, XRCC6P5, MIR331, MIR340, MIR342, MIR367, MIR370, MIR371A, SUMO1P3, MIR377, MIR381, MIR382, MIR384, MIR425, DUXAP8, DUXAP10,
NBDY, MIR449A, H4C15, MIR431, MIR452, MIR410, MIR485, MIR489, MIR146B, MIR202, MIR492, MIR493, MIR181D, MIR519D, MIR520H, HYCC1, CERNA2, CRNDE, NORAD, CXADRP1, MIR539, SNORA25, MIR421, MIR584, MIR607,
MIR608, MIR613, MIR623, MIR634, MIR646, MIR92B, MIR652, LOC729970, SNHG9, MIR675, ZGLP1, MIR891B, MIR876, MIR374B, MIR935, MIR874, MIR760, MIR365A, LINC00462, AGAP2-AS1, SYCE1L, KDM7A-DT, DIP, MIR1225, GACAT2,
ADPGK-AS1, LOXL1-AS1, LINC00994, DEFB4B, MIR1246, MIR1297, MIR1243, MIR1266, MIR1179, MIR1301, MIR1180, ZEB2-AS1, MIR663B, MIR4306, MIR3686, MIR642B, MIR3923, MIR3679, LINC01133, SMIM31, LINC00958, RNF32-DT, PXN-AS1, KLRC4-KLRK1, ERVK-2,
MIR3064, ERVK-12, ERVK-22, MIR2682, MIR4656, SPRY4-IT1, PSC, MIR5100, ERVK-11, MYB-AS1, MACC1-AS1, BANCR, LINC01111, GHET1, LOC102723407, GATD3B, SIK1B, LOC102724594, IRAIN, PERCC1, CERNA3, KCNK15-AS1, LINC00976, NUTF2P3, SIRT1-AS,
LOC110806263, LOC112694756, ZEBTR, LNCRNA-ATB, H3P13, H3P8, H3P40

Disease: Pancreatic carcinoma
UMLS: C0235974
